# PAK2 (p21 (RAC1) activated kinase 2)

Organism: Homo sapiens
Source: KEA3, GTEx.coexp library
Content: genes co-expressed with the kinase across GTEx samples

Co-expressed genes (300):
ABHD13, ACAP2, ACTR2, ACTR3, ADAM10, ADAM17, ADCY7, ADPRH, AGFG1, AGO2, AGPS, ALG10, ALG11, ANKRD44, APAF1, APBB1IP, ARPC1B, ARPC5, ASAP1, ASB7, AZI2, BACC1, BAX, BCL2L12, BFAR,
BLOC1S5, BMP2K, BNIP2, BTK, CAP1, CARD8-AS1, CBFB, CD53, CD58, CD84, CD86, CDC26, CDC42, CDC73, CDV3, CENPL, CGAS, CHUK, CLP1, COTL1, CSGALNACT2, CTBS, CTSC, CWC22, CXorf38,
CYREN, DCLRE1B, DCLRE1C, DDX18, DDX6, DDX60L, DLEU2, DOCK11, DOCK2, DOK1, DPYD, DRAM2, DSE, DTX3L, E2F3, ELF1, ELF4, EMILIN2, ERAP1, ERI1, ERICH1, ETS1, FAM91A1, FCF1, FCGR2B,
FERMT3, FLI1, FOXN2, FRG1, FXYD5, GABPB1, GATC, GIMAP2, GNA13, GNAI2, GNL3L, GPR65, GRB2, GTF2H2, GTF2H2C, HAUS2, HELB, HMGN4, HPS3, HUS1, ICAM2, IFI16, IFNAR1, IFNAR2, IFNGR1,
IFNGR2, IGF2R, IL10RB, IL27RA, INTS12, INTS13, IPMK, IRAK3, IRF2, ISY1, ITGA4, JAK1, KLLN, LACTB, LAPTM5, LAT2, LLPH, LRRC8C, LSM12, LSM6, LY86, LY96, LYN, M6PR, MANEA,
MAPRE1, MCMBP, MCUB, MDFIC, MED30, METTL4, MFAP3, MFNG, MGAT2, MICB, MIER1, MIR3667HG, MIS18BP1, MKLN1, MOB1A, MOB3A, MSH3, MSN, MTDH, MX2, NAGA, NCKAP1L, NCOA3, NFKB1, NIN,
NIPA2, NKAP, NME6, NMI, NOP10, NPAT, NRAS, NRBF2, NRROS, NSUN3, NUP37, NUTM2B-AS1, PARP4, PATL1, PCBP1, PDCD10, PDCL, PGGT1B, PICALM, PIGB, PIGBOS1, PIK3CA, PLCG2, PLEK, PLSCR1,
POC1B, PPP1R18, PPP4R2, PRPF18, PSMB9, PTEN, PTGER2, PTPN22, RAB8A, RAB8B, RAC2, RALB, RAP1B, RB1, RBM15, RBM22, RBM7, RCSD1, RECQL, RELL1, RFLNB, RHOA, RILPL2, RIPK2, RIT1,
RNF125, RNF169, RNF2, RO60, RP2, SASH3, SCAF11, SCLT1, SDCBP, SDE2, SEC24A, SERPINE3, SH2B3, SH3GLB1, SH3KBP1, SHOC2, SKAP2, SLC15A4, SLC25A51, SLC30A6, SLC7A6OS, SLFN12, SLFN5, SMCR8, SMG1P6,
SMNDC1, SNAP23, SNRPB2, SNX6, SOCS4, SP100, SP110, SP140L, SPTLC2, SPTY2D1, SRBD1, SRFBP1, ST8SIA4, STAG1, STAG2, STK17A, STK17B, STK4, STX11, SWAP70, SYNE3, TANK, TASL, TCEANC2, TICAM2,
TIGAR, TLR4, TLR6, TMCC3, TMED5, TMEM106A, TMEM140, TMEM185B, TMPPE, TMSB4X, TMX1, TNFAIP8, TNIP1, TOR1A, TRIM21, TRIM22, TRIM38, TRIM56, TRPV2, UBE2A, UBE2D3, UBL7-DT, USP10, USP8, UTP23,
UVRAG, VAMP7, VCPIP1, VPS26C, VRK2, VTI1A, WASHC2C, WASHC4, WDFY1, WIPF1, XRN2, YTHDF3, ZBTB2, ZC3HAV1, ZNF267, ZNF281, ZNF557, ZNF597, ZNF619, ZNF669, ZNF799, ZNF805, ZNF813, ZNF845, ZNFX1
